Set: Small Intestine-intestinal Crypt Stem Cell
Species: Homo sapiens
Database: Enrichr library Tabula Sapiens
Set type: marker genes of a cell type
Resource: https://tabula-sapiens-portal.ds.czbiohub.org/

Genes (100):
ACTG1, BTG2, CLDN4, EEF1A1, EEF1B2, ELF3, FOS, FTH1, FTL, GAPDH, HSP90AA1, HSP90AB1, HSPA1A, HSPA1B, JUN, JUND, KLF6, KRT18, KRT8, MT-ATP6, MT-CO1, MT-CO2, MT-CO3, MT-CYB, MT-ND1,
MT-ND2, MT-ND3, MT-ND4, MT-ND5, NACA, OLFM4, PHGR1, PIGR, PTMA, RACK1, REG1A, REG3A, RPL10A, RPL11, RPL12, RPL13A, RPL14, RPL15, RPL18, RPL18A, RPL19, RPL21, RPL23A, RPL26, RPL27A,
RPL28, RPL29, RPL3, RPL30, RPL32, RPL34, RPL35A, RPL36, RPL37, RPL37A, RPL39, RPL41, RPL5, RPL6, RPL7, RPL7A, RPL8, RPL9, RPLP0, RPLP1, RPLP2, RPS11, RPS13, RPS14, RPS15,
RPS15A, RPS16, RPS18, RPS19, RPS2, RPS20, RPS21, RPS23, RPS24, RPS25, RPS26, RPS27, RPS27A, RPS28, RPS29, RPS3, RPS3A, RPS4X, RPS5, RPS6, RPS7, RPS8, RPS9, TPT1, TSPAN8
